Gene set: Broca Aphasia
Species: Homo sapiens
Database: Enrichr library GeDiPNet 2023
Set type: genes associated with a disease
Resource: http://gedipnet.bicnirrh.res.in/

Genes (10):
MAPT, TMEM106B, GRN, FA2H, GJB1, VCP, CHMP2B, PSEN1, C9orf72, TREM2
